zygotic specification of dorsal/ventral axis (GO:0007352)
Mus musculus, miEAA, GO Annotations indirect mature

microRNAs (11):
mmu-miR-669c-3p mmu-miR-467f mmu-miR-497b mmu-miR-18a-5p mmu-miR-466f-3p mmu-miR-329-3p mmu-miR-140-3p mmu-miR-362-3p mmu-miR-466q mmu-miR-18b-5p mmu-miR-15a-5p
